# GORASP1

Organism: Homo sapiens
Source: miEAA, NPInter mature

microRNAs (2):
- hsa-miR-619-3p
- hsa-miR-1243
